Organism: Homo sapiens
Source: Enrichr library Cancer Cell Line Encyclopedia
Set type: genes highly expressed in a cancer cell line relative to other lines
Resource: https://portals.broadinstitute.org/ccle/home

Genes (365):
P2RX7, RNF187, SCAND2P, SCUBE1, GHDC, DCAF8, FOXP3, MYO5A, CD38, GLRA1, ENO3, CNTNAP4, GPRIN3, NRG4, LOC100506083, LOC100505666, LGALS2, ZIM3, DHX38, TMEM63A, LOC100505908, PTPN23, CCR5, APOBEC3A, IGLV1-40,
PDP2, SH3GLB2, PRAMEF12, NKD2, TNFRSF25, LOC100287216, CCR2, TNFRSF18, HSD17B8, PRAMEF11, CARMIL2, LOC646762, NR1D1, HBBP1, TFAP4, VARS1, BCL2, BTN3A1, PRM3, SLC2A5, COPE, ZSCAN22, LOC100131434, MYLK2, ARAF,
TIGD7, ZC3H18, CIMIP4, IQSEC3, CORO7, TNFRSF17, LOC100134713, SSTR4, CLDN14, PRMT2IP, KEL, HSH2D, TP53INP1, LOC151760, IGSF11-AS1, LOC400752, DPM2, RGS6, SELPLG, KCNJ12, LOC100505644, SOX8, OR2C1, VIPR2, RNF208,
INPP4A, RAB36, SYT5, SLC38A5, ATF6, PTCH2, SLC25A20, IL34, FSTL4, C1QA, GALK2, ZBTB40, KCNH4, LILRA5, CCDC57, FAM174B, CABLES1, ZNF628, MYBPH, SPG21, LOC100506016, BRD7P3, NADK, AMIGO3, SHANK2-AS3,
LTF, LEFTY2, CALCRL, SIGLEC9, PDE4A, LOC648987, TEX14, MOGAT2, LOC100009676, GPRC5D, CEMP1, ANKRD23, SRM, SHCBP1L, CCR3, SMG7, LOC100506769, IGHE, IL40, ZNF474, SPAG5-AS1, LOC100132735, RNF10, BEGAIN, SNAI3,
TMEM52, ABCB9, SREBF1, LOC100506190, ANKRD34A, SYNGR4, MYBPC2, CACNG8, ASB2, CFAP53, TNFRSF8, LOC338862, NHERF2, CX3CR1, LMAN1, ACTL8, GABRR2, CALHM6, ADGRG2, MAZ, ASXL3, LOC100507066, CNDP1, CCRL2, NLRP11,
IGLV2-14, PVALB, GABARAPL3, SSR1, RAB3IL1, GPR171, GDF2, CENPT, ERN1, METTL27, SDE2, LCN10, CYLC1, PDE6G, IRF4, LOC100506388, SIGLEC7, LOC100505484, APOL2, ANKDD1A, IGKC, EDC3, UBE3C, SYNDIG1, CUL1,
GCNT4, PRCC, ANKRD55, STS, FEM1B, CXCR3, GIMAP8, NAPSA, TERT, GPD1, FOXK2, DENND6B, SPTBN4, KCNN3, ACTL10, CRACDL, LOC100506972, SLC19A1, ZBTB7B, METTL26, GNAT1, MZB1, PLEKHH3, THEMIS, HUS1B,
SH2B2, CDH18, LINC00226, C3AR1, SNAPC5, TMEM8B, EPN1, EXOSC6, KCNK12, POLN, DMRT1, LTB, WAS, ANKRD60, TEKT5, TKTL1, HAVCR2, ASIC3, ANAPC2, WHRN, DDN, PCDHA10, LOC100505768, TLDC2, AMPD1,
DMRT3, LOC388796, TCN2, ITGB7, AOC3, LOC283335, RGS1, FMNL1, CARNMT1, ACSM5, TSC2, JSRP1, ELFN1, LOC285972, SRCAP, LOC100505797, TXNDC11, MGC14436, FEM1A, NKX6-1, LZTFL1, CACNA1D, REPIN1, IL2RG, AOC1,
CELA2A, SSPOP, LOC100506105, CD5L, PACSIN1, ORAI2, SMIM11, MAF, ARPP19, PIM2, CCDC78, H1-8, LOC284379, ZNF775, ZNF263, CRAMP1, TSR3, DMBX1, MAPK8IP3, CD8B, GALP, GCM1, LDHD, RASAL1, RASSF5,
FAM3A, LOC100506080, NYX, SLC22A6, GUSBP11, TMEM63C, CHST8, DENND4A, GPR32, CCR1, EXOC3L4, CLIC2, LOC200772, ERMN, CIMAP1B, LOC221710, FAM186B, CD8A, LCT, LIMS2, SH2D3C, JCHAIN, VSTM4, ARID5A, LINC00921,
LOC100505750, FHAD1, RUSF1, KRT86, PLAAT2, TUT1, LINC00475, APOL3, CYS1, IGLL3P, ADAP2, TENT5C, LINC00311, ADTRP, KDM8, PPP1R2, CATSPER1, UNC13C, HYDIN, LAIR1, ZNF646, ELK1, ICAM4, CD28, GPR137,
TRARG1, LY6G5C, ST6GALNAC4, CALML3, LOC100128881, CLEC7A, CXCL10, BARX2, SSTR5, CTRL, CRYBB1, LSP1, TPSD1, NLRP7, OLIG1, LOC728743, SARDH, SRRD, ATXN8OS, TMPRSS12, KISS1R, IGSF10, BRSK1, NRXN2, TDRD10,
LOC401321, SETD1A, KRT36, LILRB4, TLR9, CCKAR, IL19, IRF5, IGLV3-19, IGFALS, SLC9A9, ARMC5, UBALD1, SEMA3G, FAM178B

Set: COLO775 HAEMATOPOIETIC AND LYMPHOID TISSUE
